# Bone Cysts, Aneurysmal

Organism: Homo sapiens
Source: Harmonizome dataset DisGeNET Gene-Disease Associations
Set type: disease
Association: gene-disease associations curated from genetic association studies
Measurement: genetic association by data aggregation from genome-wide association and other genetic association studies

Genes (77):
USP9X COL11A2 ALB IDH2 TNFRSF11A CDK4 BID SFSWAP P2RX7 SMUG1 COL1A1 IL2 SORBS1 ABCB1 CDK6 PRDM1 H3-3B PAFAH1B1 PGR PIK3CD CDH11 TP53 TNFAIP3 FGF23 KRT17
GRM1 RPE65 BRD4 SOX2 ABCB6 IGF1 ABCC2 MYD88 MYB NPR2 MMP9 SERPINB6 PIM1 CYP2D6 TP63 PARP1 PCNA TNFSF11 H3-3A SPARC GDNF CALCA NLRP3 HACD1 TBC1D1
CYP19A1 CAP1 CD68 ERBB2 SS18 ESR1 CHUK RUNX2 PIK3CG CTSK LNPEP PIK3CA PIK3CB TUBB4A ANO1 ABCG2 UVRAG GBA1 CA2 ITSN2 CKAP4 TTN TEX46 GBP1 CFTR
VEGFA USP6

Link: https://www.disgenet.org/browser/0/1/0/C0152244
